# Rab-protein geranylgeranyltransferase complex

Organism: Rattus norvegicus
Source: Gene Ontology annotations
Aspect: cellular component
Evidence codes: IBA biological aspect of ancestor; IDA direct assay; IEA electronic annotation; IMP mutant phenotype; IPI physical interaction; ISO sequence orthology; ISS sequence or structural similarity

An protein-containing complex which catalyzes of the transfer of a geranyl-geranyl group from geranylgeranyl pyrophosphate to a Rab protein. In mammals it is composed of an alpha and a beta subunit, and associates with an accessory protein Rep (Rab escort protein).

Genes annotated directly (4):
- Chml (CHM like Rab escort protein): part of, IEA; IBA; ISO
- Chm (CHM Rab escort protein): part of, IMP PMID:12620235; IDA PMID:15186776; IEA; ISS; 2 more
- Rabggtb (Rab geranylgeranyltransferase subunit beta): part of, IDA PMID:12620235; IPI PMID:18399557; IDA PMID:18756270; IBA
- Rabggta (Rab geranylgeranyltransferase subunit alpha): part of, IDA PMID:12620235; IPI PMID:18399557; IDA PMID:18756270; IBA

Identifier: GO:0005968
Synonyms: GGTase-II complex; Rab geranylgeranyltransferase complex; RabGGTase complex
Parent terms: is a transferase complex; part of cytoplasm
